Organism: Mus musculus
Source: Alliance of Genome Resources curated wild-type expression
Aspect: anatomical structure

Genes expressed here (6):
- Hoxc10 (homeobox C10): (TS20, RNA in situ) PMID:9242489
- Hoxd8 (homeobox D8): (TS20, RNA in situ) PMID:1982431
- Hoxc5 (homeobox C5): (TS20, RNA in situ) PMID:1976088
- Hoxa5 (homeobox A5): (TS20, RNA in situ) PMID:1976088; (TS20, RNA in situ) PMID:9603431
- Pax1 (paired box 1): (TS20, RNA in situ) PMID:8625838
- Hoxc9 (homeobox C9): (TS20, RNA in situ) PMID:9242489

Structure: L6 vertebral cartilage condensation
Identifier: EMAPA:19386
Parent terms: is a lumbar vertebral cartilage condensation
